GO Biological Process Annotations
Organism: Homo sapiens
Source: Harmonizome
curated annotations of genes with biological processes

negative regulation of planar cell polarity pathway involved in pericardium morphogenesis: LRP6
  Any process that stops, prevents, or reduces the frequency, rate or extent of planar cell polarity pathway involved in pericardium morphogenesis. (Gene Ontology, GO_2000166)
regulation of ureter smooth muscle cell differentiation: SHH
  Any process that modulates the frequency, rate or extent of ureter smooth muscle cell differentiation. (Gene Ontology, GO_2000061)
regulation of establishment of protein localization to chromosome: SPIDR
  Any process that modulates the frequency, rate or extent of the directed movement of a protein to a specific location on a chromosome. (Gene Ontology, GO_0070202)
negative regulation of g0 to g1 transition: DAB2IP, FOXO4, ZNHIT1
  A cell cycle process that stops, prevents, or reduces the rate or extent of the transition from the G0 quiescent state to the G1 phase. (Gene Ontology, GO_0070317)
peptide antigen assembly with mhc protein complex: CALR, HLA-DMB, HLA-DRA
  The binding of a peptide to the antigen binding groove of an MHC protein complex. (Gene Ontology, GO_0002501)
negative regulation of endoplasmic reticulum unfolded protein response: RACK1
  Any process that stops, prevents or reduces the frequency, rate or extent of endoplasmic reticulum unfolded protein response. (Gene Ontology, GO_1900102)
regulation of binding of sperm to zona pellucida: ASTL, OVGP1, ZP3, ZP4
  Any process that modulates the frequency, rate or extent of binding of sperm to the zona pellucida. (Gene Ontology, GO_2000359)
negative regulation of protein kinase c signaling: GPD1L, MYADM
  Any process that decreases the frequency, rate, or extent of a series of reactions, mediated by the intracellular serine/threonine kinase protein kinase C, which occurs as a result of a single trigger reaction or compound. (Gene Ontology, GO_0090038)
positive regulation of tumor necrosis factor (ligand) superfamily member 11 production: ADAM8, IFNG
  Any process that activates or increases the frequency, rate or extent of tumor necrosis factor (ligand) superfamily member 11 production. (Gene Ontology, GO_2000309)
peptidyl-tyrosine dephosphorylation involved in inactivation of protein kinase activity: PTPN1
  Any peptidyl-tyrosine dephosphorylation that is involved in inactivation of protein kinase activity. (Gene Ontology, GO_1990264)
regulation of cellular organofluorine metabolic process: CYP2D6
  Any process that modulates the rate, frequency or extent of the chemical reactions and pathways involving organofluorine compounds, as carried out by individual cells. (Gene Ontology, GO_0090348)
smoothened signaling pathway involved in regulation of cerebellar granule cell precursor cell proliferation: GLI1, GLI2, SHH, SMO
  The series of molecular signals generated as a consequence of activation of the transmembrane protein Smoothened in cerebellar granule cells that contributes to the regulation of proliferation of the cells. (Gene Ontology, GO_0021938)
negative regulation of entry of bacterium into host cell: ITGAV
  Any process that stops, prevents or reduces the frequency, rate or extent of entry of bacterium into host cell. (Gene Ontology, GO_2000536)
negative regulation of renal output by angiotensin: CYBA
  The process in which angiotensin directly decreases the rate of natriuresis and diuresis in the kidney. (Gene Ontology, GO_0003083)
positive regulation of inner ear receptor cell differentiation: ATOH1
  Any process that activates or increases the frequency, rate or extent of inner ear receptor cell differentiation. (Gene Ontology, GO_2000982)
positive regulation of mitochondrial electron transport, nadh to ubiquinone: PARK7, PINK1
  Any process that activates or increases the frequency, rate or extent of mitochondrial electron transport, NADH to ubiquinone. (Gene Ontology, GO_1902958)
cerebral cortex tangential migration: ARX, FBXO45, LHX6, NRP1, RELN, SEMA3A
  The migration of cells in the cerebral cortex in which cells move orthogonally to the direction of radial migration and do not use radial glial cell processes as substrates for migration. (Gene Ontology, GO_0021800)
positive regulation of gamma-delta t cell activation involved in immune response: LILRB1
  Any process that activates or increases the frequency, rate or extent of gamma-delta T cell activation involved in immune response. (Gene Ontology, GO_2001193)
negative regulation of protein kinase activity by regulation of protein phosphorylation: ADAR, ADARB1, DUSP10, DUSP26, NPM1, PPM1F
  The stopping, prevention, or reduction in frequency, rate or extent of protein kinase activity as a result of regulating the phosphorylation status of that protein kinase. (Gene Ontology, GO_0044387)
positive regulation of chaperone-mediated protein complex assembly: HDAC6, STUB1
  Any process that increases the frequency, rate, or extent of chaperone-mediated protein complex assembly. Chaperone-mediated protein complex assembly is the aggregation, arrangement and bonding together of a set of components to form a protein complex, mediated by chaperone molecules that do not form part of the finished complex. (Gene Ontology, GO_0090035)
positive regulation of abscisic acid-activated signaling pathway: LANCL2
  Any process that activates or increases the frequency, rate or extent of abscisic acid (ABA) signaling. (Gene Ontology, GO_0009789)
spemann organizer formation at the anterior end of the primitive streak: WNT3
  Formation of the specialized region at the anterior end of the primitive streak of the embryo that acts as the main signaling center establishing the body plan. (Gene Ontology, GO_0060064)
negative regulation of corticotropin secretion: CRHBP
  Any process that stops, prevents, or reduces the frequency, rate or extent of the regulated release of corticotropic hormone from a cell. (Gene Ontology, GO_0051460)
regulation of tumor necrosis factor (ligand) superfamily member 11 production: ADAM8, IFNG, LTF
  Any process that modulates the frequency, rate or extent of tumor necrosis factor (ligand) superfamily member 11 production. (Gene Ontology, GO_2000307)
regulation of lipid transport across blood brain barrier: APOE
  Any process that modulates the frequency, rate or extent of lipid transport across blood brain barrier. (Gene Ontology, GO_1903000)
regulation of serine-type endopeptidase activity: CR1, SERPINA1, SPINK1
  Any process that modulates the frequency, rate or extent of serine-type endopeptidase activity. (Gene Ontology, GO_1900003)
regulation of unsaturated fatty acid biosynthetic process: ANXA1, AVP, AVPR1A, MAPK9, PTGS2, SIRT1
  Any process that modulates the frequency, rate or extent of unsaturated fatty acid biosynthetic process. (Gene Ontology, GO_2001279)
regulation of heart rate by chemical signal: KCNH2, NOS1AP, SREBF1, TPM1, YWHAE
  The regulation of the rate of heart contraction mediated by chemical signaling, hormonal, autocrine or paracrine. (Gene Ontology, GO_0003062)
eye photoreceptor cell fate commitment: IHH, OTX2
  The process in which the developmental fate of a cell becomes restricted such that it will develop into an eye photoreceptor cell. A photoreceptor cell is a cell that responds to incident electromagnetic radiation. Different classes of photoreceptor have different spectral sensitivities and express different photosensitive pigments. (Gene Ontology, GO_0042706)
positive regulation of receptor localization to synapse: STX7
  Any process that activates or increases the frequency, rate or extent of receptor localization to synapse. (Gene Ontology, GO_1902685)
